# notum morphogenesis (GO:0048802)

Organism: Drosophila melanogaster
Source: FlyEnrichr library GO Biological Process GeneRIF
Set type: genes linked to the term through PubMed papers that mention both

Genes (21):
- Doc2 (Dorsocross2)
- ara (araucan)
- wg (wingless)
- exd (extradenticle)
- Doc1 (Dorsocross1)
- hh (hedgehog)
- ds (dachsous)
- spen (split ends)
- N (Notch)
- hth (homothorax)
- Delta (delta)
- Doc3 (Dorsocross3)
- vg (vestigial)
- dally (division abnormally delayed)
- lbe (ladybird early)
- shg (shotgun)
- arm (armadillo)
- Stat92E (Signal-transducer and activator of transcription protein at 92E)
- odd (odd skipped)
- Notum (notum)
- tup (tailup)
